Gene list: KARPAS-231
Species: Homo sapiens
Database: Harmonizome dataset COSMIC Cell Line Gene Mutation Profiles
Set type: cell line
Association: gene-cell line associations by mutation of gene in cell line
Measurement: gene mutation by data aggregation

Genes (303):
ABHD14B ADAMTS18 ADAMTSL2 ADCY8 ADRA1A AFF4 AGAP3 AHNAK2 AKR7A2 ALPI ALPK3 AMOTL2 AMPD1 ANGEL1 ANK3 ANKDD1A ANKRD50 ANXA2 AOC3 APBB1 ARHGAP5 ARID4B ARL16 ARMCX4 ATMIN
ATP13A2 ATRX BAIAP2L1 BAP1 BBIP1 BCAM BCKDK BCL9L BEX2 BFAR BLTP3B BTK BYSL C8A CACNA1S CAD CAPNS2 CBFA2T2 CBX2 CCDC12 CCDC144A CD248 CD5 CDKL3 CDS1
CDYL CEP250 CETP CGRRF1 CHIT1 CIT CKAP2 COL11A2 COL6A5 COLGALT1 CRABP2 CRBN CREBBP CROCC CSF1R CSMD1 CSMD3 CSPG4 CTSH CUL9 CUX2 CWC27 CYP3A7 CYP4F3 CYP7B1
DCT DGUOK DIDO1 DKK2 DKKL1 DLL1 DNAH10 DNAH3 DNAH7 DOCK3 DRC4 DSG3 DST EFHD1 ENDOD1 ENTREP1 FAAH2 FAM13B FAM193A FAM91A1 FAR1 FARSA FAT2 FBXO10 FBXO15
FBXO30 FKBP4 FMO6P FOLH1 FOSL1 FYCO1 GADD45G GARIN3 GATAD2B GBP7 GLG1 GLI2 GLIS2 GLP2R GSAP GSTM3 H2AC17 HACL2 HDAC5 HELB HES6 HLA-C HOXB6 HOXD12 HS3ST2
HSPG2 IDH3B IFNA14 IGF2BP2 IL1RAPL1 INSRR IQUB IRX2 ISLR KANK2 KATNIP KCNH8 KCNMA1 KCNN2 KDM5B KIAA1671 KIF7 KIR2DL1 KLC1 KLHL4 KMT2D KNL1 KRT12 LAD1 LAMB3
LAPTM5 LDHD LGR5 LIMCH1 LIMK2 LMBR1L LMOD1 LPO LRIT3 MAB21L3 MACF1 MAGI1 MAP2K3 MAP4 MAP7D3 MAPKAP1 MARCHF10 MAZ MBD3 MED1 MGAM MOGAT1 MSH3 MTCL2 MTCP1
MUC4 MYC MYH8 NCKAP1 NETO1 NFIX NLRP7 NSD1 NYAP2 OLIG2 OMG OR2T2 OR51E2 OR5J2 OR6K2 OR9A4 OSBPL1A PABPC1 PARP14 PBX1 PCDH8 PCDHA7 PCDHB6 PCLO PCM1
PCP4 PHACTR2 PI3 PIKFYVE PKD1L1 PKD1L2 PKN3 PLB1 PLCE1 PLEC PLS3 PLSCR2 PLXNA3 PLXNA4 POLQ POLR1E PPEF2 PPP1R9A PRDM6 PRKACG PRM2 PROC PRR5L PSG3 PSME4
PUM3 PWP2 RAD54L2 RAPH1 RASA1 RASA3 RB1 RBM14 RBM15B RBM27 RBM44 RBMX RICTOR RIOX2 RMND5B RPL14 SAV1 SCEL SCN4A SCN9A SGSM3 SHANK1 SHPRH SKAP2 SLAMF6
SLC19A3 SLC25A36 SLC25A45 SLC27A4 SLC35D1 SLC6A19 SLC6A7 SLITRK6 SLK SMARCC1 SMURF1 SRGAP2 ST6GALNAC2 SUSD5 TAX1BP1 TENM4 TERB1 TIMELESS TMC3 TMEM132A TMEM132D TMPRSS7 TNRC6B TNXB TP53
TPSB2 TRIM48 TRMT10C TRPM1 TSPAN2 TSPAN3 TTC8 U2AF1L4 UACA UGT3A1 URB1 USP43 VPS13A VPS13D WDR7 WDR75 WFS1 XIRP2 ZFC3H1 ZFYVE26 ZGPAT ZHX1 ZNF195 ZNF264 ZNF300
ZNF423 ZNF451 ZSCAN21
